# ZNF354C (zinc finger protein 354C)

Organism: Homo sapiens
Source: ChEA3 tissue library, heart
Content: genes co-expressed with the factor in samples of this tissue

Co-expressed genes (300):
ZNF229, STAG1, ZNF510, LTN1, ZNF420, CHM, ZNF654, CNTLN, ZNF780A, TTC21B, SMAD5, HLTF, SPEF2, ATP11B, CCDC88A, SCAF11, TASOR, CDC27, MED23, ZFP1, RLF, MKLN1, MAP3K2, TRAPPC8, PUS7L,
MIER3, CEP290, ZBTB41, ZNF12, MAP4K3, ATF2, ZFP14, ZNF224, ZNF14, ZFP82, SLC12A2, ZNF594, BIRC6, CMTR2, AGPS, KLF12, ZNF426, PIK3C3, PAN3, ANGEL2, PTAR1, TBC1D32, HCFC2, ANKRD26, MAN1A2,
VPS54, PALS1, LRP6, EFHC1, ZNF250, AASDH, UHRF2, SMC6, ZNF736, DOP1A, IKZF2, ZNF559, ZMYM4, DNAJC13, ZNF45, HECTD2, CSNK1G3, LRRC58, MFAP3, SPTLC2, RPS6KC1, SKIC3, SETX, THUMPD1, NPHP3,
MIB1, CEPT1, RSPRY1, APPBP2, ZBTB1, CNOT6, MYNN, PIBF1, SPAG9, ZNF37A, CDK19, APC, ATM, CEP44, MYO9A, SUZ12, MCM9, MORC3, GPRASP3, TCF12, UBR1, CEP192, ZNF569, FNIP1, ERCC6L2,
ZNF33B, IFT88, NBN, NBAS, ZNF518B, PIK3CA, FAT1, ARFGEF1, RUFY2, MLH3, ZNF451, ZNF568, DDX6, PDS5B, SWT1, SPICE1, CAMSAP2, ZNF285, SNX13, UBA6, ZFX, EXOC5, ACVR2A, RSBN1, TBC1D19,
WDFY3, SRBD1, DENND4C, RAB11FIP2, ZNF501, TMTC3, IBTK, ZNF782, ZNF84, ZNF615, PANK3, ZDHHC17, ATAD2B, EEIG2, VPS50, TBL1XR1, CUL5, TBC1D12, LCORL, TAF2, LCA5, ZFYVE16, DHX40, SEPSECS, TPP2,
STRN3, KLHL9, U2SURP, RAPGEF6, PDIK1L, KRIT1, NRIP1, MIER1, RASA2, OSBPL8, ZNF225, BLTP1, WASHC4, POLK, CCDC171, VCPIP1, AGGF1, PUS10, DPY19L4, ZNF558, NEK1, HECTD1, FKTN, NEMP2, ZNF75D,
KMT5B, FAT4, ZNF836, CEP170, RBAK, GNB4, UBXN7, GTPBP10, ZNF573, FAM76B, POT1, PARD3B, CD2AP, ZNF790, ZHX1, ZNF772, COG3, ZNF829, NHLRC3, ZNF492, USP45, ZNF480, ANKRD36C, SPTY2D1, ZNF644,
USP34, TOP2B, LNPK, MMP16, ZNF37BP, ATRX, SOS1, ZNF470, N4BP2, LATS1, FIGNL1, MACF1, ZNF17, RIC1, TRPM7, ZNF461, ZNF559-ZNF177, ZNF234, MINDY3, NAB1, NCBP1, GPATCH2L, SLC10A7, ZNF776, METTL4,
ZNF627, ZBTB10, FOXN2, KRABD5, ZNF570, ZBTB6, PTPRK, AC026348.1, DYNC2H1, ZNF283, NBPF10, EFCAB13, PMS1, TUT4, ZBTB44, FAM151B, RAB22A, ZNF624, ZSCAN20, MSH3, STAM2, FBXO28, CNTRL, HFM1, ZNF616,
NEK11, RELCH, ADGRL3, ZMYM1, ZFP37, ZNF268, SLC35F5, ARHGAP5, ITGB8, PIGN, KIAA1586, ETNK1, PRLR, ZMYM5, CSRNP3, ARHGAP12, ATF7IP, CGGBP1, COBLL1, WRN, GPSM2, VIRMA, PKN2, PDE10A, SF3B1,
HEATR5B, CEP70, WDR36, INTS8, SCFD1, NSD3, PPWD1, CEP162, ZNF717, ARB2A, NUP58, RANBP2, ZNF33A, ZNF879, PTPRG, PYGO1, KIAA0825, TMEM106B, HEMK2, RIT1, MIA3, ZNF184, RBM26, ZNF140, CAPN7
